# Increased level of 3-hydroxy-3-methylglutaric acid in urine

Organism: Homo sapiens
Source: Human Phenotype Ontology gene annotations

The concentration of 3-hydroxy-3-methylglutaric acid in the urine, normalized for urine concentration, is above the upper limit of normal.

Genes with this phenotype in their diseases (1):
- HMGCL (3-hydroxy-3-methylglutaryl-CoA lyase): 3-hydroxy-3-methylglutaric aciduria (OMIM:246450)

Identifier: HP:0410051
Parent terms: is a Elevated urinary dicarboxylic acid level
